nuclear type mitochondrial complex I deficiency 13
Mus musculus, Alliance of Genome Resources disease annotations

A nuclear type mitochondrial complex I deficiency that has material basis in homozygous or compound heterozygous mutation in the NDUFA2 gene on chromosome 5q31.3.

Identifier: DOID:0112076
Synonyms: MC1DN13; NDUFA2-related condition
Parent terms: is a autosomal recessive disease; is a nuclear type mitochondrial complex I deficiency
Evidence codes: IEA electronic annotation

Associated genes (1):
- Ndufa2 (NADH:ubiquinone oxidoreductase subunit A2): implicated via orthology, IEA based on NDUFA2 (Hsa)
